Organism: Nakaseomyces glabratus CBS 138
Source: Gene Ontology annotations
Aspect: biological process
Evidence codes: IEA electronic annotation

Genes annotated directly (1):
- CAGL0D04422g: acts upstream of or within, IEA

GO term: fluoride export across plasma membrane
The directed movement of fluoride ions from inside of a cell, across the plasma membrane and into the extracellular region.
Identifier: GO:0140116
Parent terms: is a export across plasma membrane; is a fluoride transmembrane transport
